Kinase: EIF2AK3 (eukaryotic translation initiation factor 2 alpha kinase 3)
Species: Homo sapiens
Database: KEA3, mentha library
Content: binding partners from mentha

Interacting proteins (46):
ARSG, ASIC1, ASIC4, B3GNT2, BCL6, CANX, CHRNA9, CHRND, COPS5, DLK2, DNAJC3, EIF2AK3, EIF2S1, FOXK1, FOXK2, GLT8D2, GRIA3, HLA-C, HLA-DRA, HLA-DRB1, HLA-E, HSP90AA1, HSP90B1, HSPA5, ILF2,
ILF3, NCEH1, NFE2L2, OGFOD3, P2RX2, PCDH20, PCDHA12, PCDHA4, PCDHB11, PCDHGB4, PLGRKT, RHBDL3, RPN2, SCN3B, SFTPC, TCTN3, TGIF2LY, TMEM216, TMPRSS3, TRAF1, VAPA
